Organism: Homo sapiens
Source: Enrichr library PFOCR Pathways 2023
Set type: genes read from a pathway figure of a published paper
Resource: https://pfocr.wikipathways.org/

Genes (25):
CD44, LRP6, SMAD1, GATA2, CXCR4, CDC37, IGF2, DKK1, LRP5, ILK, HGF, MMP14, GRB2, AXIN2, SMAD5, TGFBR1, HIF1A, SMAD4, BAD, MMP9, RUNX1, MMP2, YAP1, PPARD, JUN

Gene set: PMC6927459 F5
Study: PMC6927459
